Lung_not_cancer_Temple01_29genes
Homo sapiens, GeneSigDB

Figure 4a: Genes regulated  2-fold in TF1.8 cells 4 h after IL-5 withdrawal  relative to the 4-h control cells exposed to IL-5.

Tissue: Lung not cancer
Study organism: Human
Platform: affy_Hu6800
Source paper: PMID 11694447, Figure4a1

Genes (25):
- ARID3A (AT-rich interaction domain 3A)
- CD7 (CD7 molecule)
- CDK5 (cyclin dependent kinase 5)
- CHERP (calcium homeostasis endoplasmic reticulum protein)
- CUL7 (cullin 7)
- GUK1 (guanylate kinase 1)
- HAS3 (hyaluronan synthase 3)
- HTR1B (5-hydroxytryptamine receptor 1B)
- IL1B (interleukin 1 beta)
- KDELR1 (KDEL endoplasmic reticulum protein retention receptor 1)
- KLF1 (KLF transcription factor 1)
- LCP2 (lymphocyte cytosolic protein 2)
- MT2A (metallothionein 2A)
- NPC2 (NPC intracellular cholesterol transporter 2)
- PIM1 (Pim-1 proto-oncogene, serine/threonine kinase)
- PIM2 (Pim-2 proto-oncogene, serine/threonine kinase)
- PPP2CA (protein phosphatase 2 catalytic subunit alpha)
- PSMD4 (proteasome 26S subunit ubiquitin receptor, non-ATPase 4)
- RNF4 (ring finger protein 4)
- RPA1 (replication protein A1)
- SLC20A1 (solute carrier family 20 member 1)
- TGM2 (transglutaminase 2)
- TNFRSF1A (TNF receptor superfamily member 1A)
- TXNIP (thioredoxin interacting protein)
- USF2 (upstream transcription factor 2, c-fos interacting)
